Organism: Homo sapiens
Source: MSigDB 2026.2.Hs, Human Phenotype Ontology

Members (8):
VAC14, FIG4, HOXD13, NOG, IHH, ERF, EOGT, RAB23

Gene set: HP_APLASIA_HYPOPLASIA_OF_THE_MIDDLE_PHALANGES_OF_THE_TOES
Aplasia/Hypoplasia of the middle phalanges of the toes
Exact source: HP:0010194
